PD226864
Homo sapiens, Probes & Drugs

Targets (8):
- RORC (RAR related orphan receptor C): biochemical pActivity 5.0
- ALDH1A1 (aldehyde dehydrogenase 1 family member A1): biochemical pActivity 4.65
- KDM4E (lysine demethylase 4E): biochemical pActivity 4.55
- HSD17B10 (hydroxysteroid 17-beta dehydrogenase 10): biochemical pActivity 5.5
- LMNA (lamin A/C): biochemical pActivity 5.0
- MAPT (microtubule associated protein tau): biochemical pActivity 5.05
- CASP7 (caspase 7): biochemical pActivity 4.7
- CASP1 (caspase 1): biochemical pActivity 4.8
